Gene list: funisitis
Species: Homo sapiens
Database: Harmonizome dataset DISEASES Text-mining Gene-Disease Association Evidence Scores
Description: A connective tissue disease that is an inflammation of the connective tissue of the umbilical cord. (Human Disease Ontology, DOID_0050698)
Set type: disease
Association: gene-disease associations from automated text-mining of biomedical literature
Measurement: association by text-mining

Genes (39):
SERPINH1, MMP8, IL6, CRP, MAGEE1, IL19, CLMP, S100A12, SPTB, NNAT, CXCL8, SAMD11, PEG3, PLAGL1, TNFRSF4, HES2, S100A8, SGCE, IL33R, PEG10, OR10R2, TREM1, CEACAM8, DLL4, CD200,
ELANE, LBP, IL33, AGER, ICAM3, SCGB1A1, CXCL10, ANGPT2, ANGPT1, NAMPT, CD79A, COL18A1, MIF, S100A9
